Organism: Homo sapiens
Source: DisGeNET, all sources
Class: Mental or Behavioral Dysfunction

Score 0.1 to 0.3 (11):
- ENTPD1 (ectonucleoside triphosphate diphosphohydrolase 1)
- GABRG2 (gamma-aminobutyric acid type A receptor subunit gamma2)
- GNAS (GNAS complex locus)
- GRIN2A (glutamate ionotropic receptor NMDA type subunit 2A)
- KCNMA1 (potassium calcium-activated channel subfamily M alpha 1)
- TRIO (trio Rho guanine nucleotide exchange factor)
- SYNGAP1 (synaptic Ras GTPase activating protein 1)
- SRPX2 (sushi repeat containing protein X-linked 2)
- YY1AP1 (YY1 associated protein 1)
- VPS11 (VPS11 core subunit of CORVET and HOPS complexes)
- TRAPPC11 (trafficking protein particle complex subunit 11)

Score below 0.1, mostly text-mined (4):
MAOA, AFF2, BAG3, VCX3A

Disease: Borderline intellectual disability
UMLS: C0006009
